Organism: Homo sapiens
Source: Probes & Drugs

Targets (5):
- ADRB2 (adrenoceptor beta 2): biochemical pActivity 5.85
- HTR1B (5-hydroxytryptamine receptor 1B): biochemical pActivity 6.21
- HTR2A (5-hydroxytryptamine receptor 2A): biochemical pActivity 6.92
- HTR2B (5-hydroxytryptamine receptor 2B): biochemical pActivity 6.96
- HTR2C (5-hydroxytryptamine receptor 2C): cellular pActivity 7.8

Compound: PF-04522654
